Set: MP_ABNORMAL_RETINA_INNER_PLEXIFORM_LAYER_MORPHOLOGY
Species: Mus musculus
Database: MSigDB 2026.2.Mm, Mammalian Phenotype Ontology
Description: any structural anomaly of the retinal cell layer where bipolar and amacrine cell axons synapse with ganglion cell dendrites
Exact source: MP:0003734

Members (32):
- Agtpbp1 (ATP/GTP binding protein 1)
- Aifm1 (apoptosis-inducing factor, mitochondrion-associated 1)
- Atoh7 (atonal bHLH transcription factor 7)
- Atxn7 (ataxin 7)
- Cacna1f (calcium channel, voltage-dependent, alpha 1F subunit)
- Cacna2d4 (calcium channel, voltage-dependent, alpha 2/delta subunit 4)
- Clcc1 (chloride channel CLIC-like 1)
- Cyp4v3 (cytochrome P450, family 4, subfamily v, polypeptide 3)
- Dscam (DS cell adhesion molecule)
- Dscaml1 (DS cell adhesion molecule like 1)
- Eif2b5 (eukaryotic translation initiation factor 2B, subunit 5 epsilon)
- Epor (erythropoietin receptor)
- Gdf11 (growth differentiation factor 11)
- Gphn (gephyrin)
- Hr (Hr, lysine demethylase and nuclear receptor corepressor)
- Irx6 (Iroquois homeobox 6)
- Lrp5 (low density lipoprotein receptor-related protein 5)
- Mcoln1 (mucolipin 1)
- Ncam1 (neural cell adhesion molecule 1)
- Nr2e1 (nuclear receptor subfamily 2, group E, member 1)
- Opa1 (OPA1, mitochondrial dynamin like GTPase)
- Opa3 (optic atrophy 3)
- Pde6b (phosphodiesterase 6B, cGMP, rod receptor, beta polypeptide)
- Plxna2 (plexin A2)
- Prdm13 (PR domain containing 13)
- Prom1 (prominin 1)
- Ptf1a (pancreas specific transcription factor, 1a)
- Rorb (RAR-related orphan receptor beta)
- Rpl24 (ribosomal protein L24)
- Sema4a (sema domain, immunoglobulin domain (Ig), transmembrane domain (TM) and short cytoplasmic domain, (semaphorin) 4A)
- Sema6a (sema domain, transmembrane domain (TM), and cytoplasmic domain, (semaphorin) 6A)
- Sptssb (serine palmitoyltransferase, small subunit B)
